Organism: Homo sapiens
Source: Human Phenotype Ontology gene annotations

Genes with this phenotype in their diseases (1):
- C1QB (complement C1q B chain): C1q Deficiency 2 (OMIM:620321, 1/3)

Further genes annotated to more specific terms (36):
BANK1, BLK, C4A, C4B, CR2, CTLA4, DNASE1, DOCK11, EMD, ETS1, FCGR2B, FCGR3B, HLA-DRB1, IGHG1, IL10, IRAK1, IRF5, ITGAM, JAZF1, KIAA0319L, LYN, MECP2, PDCD1, PLD4, PTPN22,
PXK, SOCS1, SPP1, STAT4, TLR7, TNFAIP3, TNFSF4, TNIP1, TRAF3, TREX1, UBE2L3

Phenotype: Extractable nuclear antigen positivity
The presence of autoantibodies in the serum that react against extractable nuclear components that are referred to as extractable because they can be extracted from cell nuclei with saline solution.
Identifier: HP:0033476
Parent terms: is a Antinuclear antibody positivity
Child terms with annotated genes: Anti-La/SS-B antibody positivity (32); Anti-U1 ribonucleoprotein antibody positivity (32); Anti-Sm antibody positivity (33); Anti-Ro/SS-A antibody positivity (1)
